Curated Gene Ontology annotations of one organism
Evidence codes: IDA direct assay

cellobiose dehydrogenase (acceptor) activity (molecular function, GO:0047735)
- cdhIIA (CBM1 domain-containing protein): enables, IDA PMID:21216904

Organism: Amesomyces atrobrunneus
